# Vasculitis, Leukocytoclastic, Cutaneous

Organism: Homo sapiens
Source: DisGeNET, all sources
Class: Disease or Syndrome

Score 0.1 to 0.3 (1):
- CFI (complement factor I)

Score below 0.1, mostly text-mined (17):
ALK CX3CR1 CYP19A1 FCGR2A FCGR2B GZMB HLA-DRB1 IL1RN IL10 IL12RB1 MIF CX3CL1 TGFB1 VWF FCGR2C GNLY EML4

UMLS: C0151436
